# abnormal sperm nucleus morphology

Organism: Mus musculus (genes given as human orthologs)
Source: Harmonizome dataset MPO Gene-Phenotype Associations
Set type: phenotype
Association: gene-phenotype associations from phenotyping studies of knockout mice
Measurement: association by various assays depending on phenotype

any structural anomaly of the sperm head nucleus, including an abnormal nuclear shape or defects in the compaction of nuclear chromatin (Mammalian Phenotype Ontology, MP_0009232)

Genes (19):
- AGFG1 (ArfGAP with FG repeats 1)
- AURKC (aurora kinase C)
- CSNK2A2 (casein kinase 2 alpha 2)
- FHL5 (four and a half LIM domains 5)
- FSHR (follicle stimulating hormone receptor)
- GMCL1 (germ cell-less 1, spermatogenesis associated)
- GOPC (golgi associated PDZ and coiled-coil motif containing)
- GPX5 (glutathione peroxidase 5)
- H1-7 (H1.7 linker histone)
- HOOK1 (hook microtubule tethering protein 1)
- NECTIN2 (nectin cell adhesion molecule 2)
- PICK1 (protein interacting with PRKCA 1)
- RIMBP3 (RIMS binding protein 3)
- SEPTIN12 (septin 12)
- SPMAP2 (sperm microtubule associated protein 2)
- TBXT (T-box transcription factor T)
- TNP1 (transition protein 1)
- TNP2 (transition protein 2)
- ZPBP (zona pellucida binding protein)

Link: http://www.informatics.jax.org/searches/Phat.cgi?id=MP:0009232
